Organism: Xenopus laevis
Source: Gene Ontology annotations
Aspect: biological process
Evidence codes: IEA electronic annotation

Genes annotated directly: acts upstream of or within, IEA (9):
- nsg2.L (neuronal vesicle trafficking associated 2 L homeolog)
- nsg1.L (neuronal vesicle trafficking associated 1 L homeolog)
- picalml.S
- snap91.S (synaptosome associated protein 91kDa S homeolog)
- picalm.L
- picalm.S
- nsg1.S (neuronal vesicle trafficking associated 1 S homeolog)
- snap91.L (synaptosome associated protein 91kDa L homeolog)
- nsg2.S (neuronal vesicle trafficking associated 2 S homeolog)

GO term: clathrin coat assembly
The process that results in the assembly of clathrin triskelia into the ordered structure known as a clathrin cage.
Identifier: GO:0048268
Synonyms: clathrin cage assembly
Parent terms: is a protein-containing complex assembly
